Organism: Homo sapiens
Source: SynGO expert annotations, shown on human orthologs

Genes annotated directly (11):
- NTM (neurotrimin): (Intact tissue, Antibody, Electron Microscopy) PMID 12373100
- ABHD17A (abhydrolase domain containing 17A, depalmitoylase): (Intact tissue, Cultured neurons, Over-expression, Antibody, Confocal, Western blot, Biochemical fractionation) PMID 27307232
- MDGA1 (MAM domain containing glycosylphosphatidylinositol anchor 1): (Cultured neurons, RNAi / shRNA, Genetic transformation, Super resolution, Confocal) PMID 35532105
- RGS7BP (regulator of G protein signaling 7 binding protein): (Intact tissue, Antibody, Electron Microscopy) PMID 18094251
- MDGA2 (MAM domain containing glycosylphosphatidylinositol anchor 2): (Cultured neurons, RNAi / shRNA, Genetic transformation, Super resolution, Confocal) PMID 35532105
- LZTS1 (leucine zipper tumor suppressor 1): (Intact tissue, Cultured neurons, Antibody, Electron Microscopy, Confocal, Western blot, Biochemical fractionation) PMID 12415013
- DLG2 (discs large MAGUK scaffold protein 2): (Intact tissue, Antibody, Electron Microscopy) PMID 10648730
- DLG4 (discs large MAGUK scaffold protein 4): (Intact tissue, Cultured neurons, Antibody, Electron Microscopy, Confocal) PMID 20357126
- MPP2 (MAGUK p55 scaffold protein 2): (Intact tissue, Antibody, Electron Microscopy) PMID 26880549
- ABHD17B (abhydrolase domain containing 17B, depalmitoylase): (Intact tissue, Cultured neurons, Over-expression, Antibody, Confocal, Western blot, Biochemical fractionation, IP + WB/MSMS) PMID 27307232
- IGSF21 (immunoglobin superfamily member 21): (Intact tissue, Non-neuronal tissue, Over-expression, Western blot, Biochemical fractionation, IP + WB/MSMS, Confocal) PMID 28864826

Synaptic term: anchored component of postsynaptic density membrane
Identifier: GO:0099031
Parent terms: under postsynaptic density membrane
